Compounds and their targets, Probes & Drugs
Organism: Homo sapiens

LIBENZAPRIL: ACE (biochemical pActivity 8.15)
PD059552: ACE (biochemical pActivity 8.25); MME (biochemical pActivity 8.54)
PHOPHORAMIDON: ACE (biochemical pActivity 8.3); NPR (biochemical pActivity 7.55); EEF1AKMT4-ECE2 (biochemical pActivity 8.78)
RENTIAPRIL: ACE (biochemical pActivity 8.32)
BENAZEPRILAT: ACE (biochemical pActivity 8.38)
LISINOPRIL: ACE (biochemical pActivity 8.4); CSF1R (biochemical pActivity 6.57); MAPT (biochemical pActivity 4.4)
TEMOCAPRILAT: ACE (biochemical pActivity 8.44)
MOEXIPRILAT: ACE (biochemical pActivity 8.52)
CAPTOPRIL: ACE (biochemical pActivity 8.7)
FOSINOPRILAT: ACE (biochemical pActivity 8.82)
UTIBAPRILAT: ACE (biochemical pActivity 9.29)
PD138662: ACE (covalent); ACHE (covalent)
PD138667: ACE (covalent); ACHE (covalent)
PD138666: ACE (covalent; biochemical pActivity 5.55); ACHE (covalent; biochemical pActivity 4.76)
ZIFROSILONE: ACE (covalent; biochemical pActivity 6.33); ACHE (inhibitor; covalent; biochemical pActivity 6.79)
PD138673: ACE (covalent; biochemical pActivity 6.41); ACHE (covalent; biochemical pActivity 6.08)
PD138664: ACE (covalent; biochemical pActivity 6.46); ACHE (covalent; biochemical pActivity 5.28)
PD138679: ACE (covalent; biochemical pActivity 6.7); ACHE (covalent; biochemical pActivity 7.02)
PD138675: ACE (covalent; biochemical pActivity 8.56); ACHE (covalent; biochemical pActivity 8.12)
PD138676: ACE (covalent; biochemical pActivity 8.86); ACHE (covalent; biochemical pActivity 8.53)
beta-D-Ribopyranose: ACE (inhibitor)
RESCINNAMINE: ACE (inhibitor)
TEMOCAPRIL: ACE (inhibitor)
UTIBAPRIL: ACE (inhibitor)
fosinopril: ACE (inhibitor)
IDRAPRIL: ACE (inhibitor)
fasidotril: ACE (inhibitor); MME (inhibitor, modulator)
imidapril: ACE (inhibitor, modulator; biochemical pActivity 5.0; drug target); PTGS1 (biochemical pActivity 4.92)
DELAPRIL: ACE (inhibitor, modulator; drug target)
Ilepatril: ACE (inhibitor, modulator; drug target); MME (modulator)
enalapril: ACE (inhibitor; biochemical pActivity 4.3; drug target); LMNA (biochemical pActivity 6.58)
BENAZEPRILAT: ACE (inhibitor; biochemical pActivity 6.6)
ENALAPRILAT: ACE (inhibitor; biochemical pActivity 7.5; drug target); ACE2 (biochemical pActivity 9.3); BDKRB1 (activator)
moexipril: ACE (inhibitor; biochemical pActivity 7.92; drug target); PDE3A (biochemical pActivity 4.6)
fasidotrilat: ACE (inhibitor; biochemical pActivity 8.0); MME (inhibitor; biochemical pActivity 8.3)
RXP-407: ACE (inhibitor; biochemical pActivity 8.15; cellular pActivity 6.64)
lisinopril-tryptophan: ACE (inhibitor; biochemical pActivity 8.18)
RAMIPRILAT: ACE (inhibitor; biochemical pActivity 8.4)
AD015: ACE (inhibitor; biochemical pActivity 8.41); MME (inhibitor; biochemical pActivity 8.05)
QUINAPRILAT: ACE (inhibitor; biochemical pActivity 8.5)
